# PD227869

Organism: Homo sapiens
Source: Probes & Drugs

Targets (8):
- HTT (huntingtin): biochemical pActivity 4.8
- HPGD (15-hydroxyprostaglandin dehydrogenase): biochemical pActivity 4.5
- NPSR1 (neuropeptide S receptor 1): biochemical pActivity 4.8
- LMNA (lamin A/C): biochemical pActivity 5.25
- MCL1 (MCL1 apoptosis regulator, BCL2 family member): biochemical pActivity 5.79
- RORC (RAR related orphan receptor C): biochemical pActivity 5.3
- SMN1 (survival of motor neuron 1, telomeric): biochemical pActivity 5.25
- MAPT (microtubule associated protein tau): biochemical pActivity 4.85
